# cysteine desulfurase activity

Organism: Gallus gallus
Source: Gene Ontology annotations
Aspect: molecular function
Evidence codes: IBA biological aspect of ancestor; IEA electronic annotation

Catalysis of the reaction: L-cysteine + [enzyme]-cysteine = L-alanine + [enzyme]-S-sulfanylcysteine.

Genes annotated directly (1):
- NFS1 (NFS1, cysteine desulfurase): enables, IEA; IBA

Identifier: GO:0031071
Parent terms: is a sulfurtransferase activity
